Transcription factor: DMRT1 (doublesex and mab-3 related transcription factor 1)
Species: Homo sapiens
Database: DoRothEA, low-confidence levels D and E
Confidence scale: A (highest, curated) to E (lowest, predicted from motifs or co-expression)

Confidence E, positive mode of regulation (326):
ABCC12 ABCG8 ACTL7A ACTL7B ACTL9 ACTRT2 ADAD1 ADAM2 ADAM30 ADGRG7 ADRB3 AFM AGXT2 AHSP ALPI AMY1B ANKRD30A ANKRD34B APOF AQP12B ARL14 ASB10 ATOH1 ATP12A AVP
AWAT2 BANF2 BARHL1 BARHL2 BPIFA1 BPIFA3 C12orf42 C16orf78 C16orf82 C1orf94 C2orf80 C3orf22 C5orf47 C8B CABS1 CACNG2 CAPZA3 CASR CBY2 CCDC185 CCDC187 CCDC196 CCDC27 CCDC33 CCDC42
CCDC54 CCDC70 CCER1 CD5L CDX2 CETN1 CFHR5 CHCT1 CHIA CIBAR2 CIMIP1 CIMIP4 CLEC17A CLEC2A CLPSL1 CNPY1 CNTN5 CPA5 CPN1 CRH CSN1S1 CSN3 CST9L CT62 CTXN3
CYLC1 CYLC2 CYP11B1 CYP11B2 DAZL DDI1 DEFA1B DEFB119 DEFB123 DEUP1 DGKK DKKL1 DLL3 DMRT3 DMRTB1 DMRTC2 DNAJB8 DRC7 DUSP9 F9 FAM163A FAM181A FAM216B FAM25A FDCSP
FER1L6 FETUB FEZF2 FIBCD1 FMR1NB FOXA2 FSCB FSHB GALNTL5 GAPDHS GARIN3 GARIN5B GARIN6 GC GGTLC1 GH2 GK2 GKN1 GKN2 GNG13 GOLGA6L2 GPR6 GSTA2 GSTA3 GTSF1L
GUCA1A GUCA2B HAND1 HAO1 HCRT HDGFL1 HMGB4 HOXC11 HOXC13 HOXC9 HOXD13 HTR5A IGFL1 IL36A IL36G INHBC IQCF1 IQCF3 IRGC KIF2B KRT32 KRT33A KRT33B KRT38 KRT74
KRT75 KRT79 KRT82 KRT83 KRTAP1-1 KRTAP1-3 KRTAP3-1 KRTAP3-2 KRTAP3-3 KRTAP4-12 KRTAP4-6 KRTAP4-7 KRTAP4-8 KRTAP4-9 KRTAP8-1 KRTAP9-3 KRTAP9-4 LCE1D LCE1E LCE1F LCE2A LCE2D LCE3D LCE5A LCE6A
LELP1 LEMD1 LHX1 LHX3 LPA LRRC10 LYPD4 MARCHF11 MBL2 MMD2 MS4A12 MS4A15 MS4A3 MT4 MUC17 MUC7 MYH8 MYOD1 MYOG NEUROD6 NKX2-2 NR0B1 NUTM1 NXPH1 ODF1
OLFM3 OLIG2 OTOP3 OTOS OTX2 PADI3 PAPOLB PAQR9 PAX2 PAX3 PDCL2 PDHA2 PDYN PGK2 PGLYRP2 PGLYRP3 PIRT PLCZ1 PLPPR5 PMCH PNOC POU3F4 PPP1R17 PPP1R2C PPP3R2
PRODH2 PRR30 PRR9 PTH RAET1L RBMXL2 REG4 RIT2 RLBP1 RNF113B RNF151 RNF17 RPL10L RPTN RSPH6A SAA2-SAA4 SALL3 SBK2 SEMG1 SEMG2 SERPINA11 SERPINA6 SERPINA7 SERPINB11 SERPINB12
SERPINB4 SI SIM1 SIX6 SLC17A6 SLC22A6 SLC25A31 SLC2A2 SLC5A8 SLC6A19 SLCO1B1 SLCO6A1 SLITRK1 SMCP SMR3B SNTG1 SPACA1 SPACA3 SPACA4 SPACA7 SPATA16 SPATA19 SPATA3 SPATA31D1 SPEM1
SPEM2 SPMAP2 SPMIP9 SPPL2C SPRR2B SPRR2D SPRR4 SPZ1 SSTR3 STATH SYNGR4 TBATA TBC1D21 TBR1 TCL1A TEX11 TEX35 TEX44 TEX55 TFF2 TKTL2 TLX1 TM4SF5 TMCO5A TMEM196
TMEM229A TMEM270 TMIGD1 TMPRSS11F TPD52L3 TSBP1 TTC29 TUBA3C UBQLN3 UGT1A7 UGT2A3 UGT2B10 UGT3A1 UMOD UNC5D UNC93A UNCX USH1G VSTM1 WDR87 WNT7A ZBBX ZIC3 ZNRF4 ZPBP
ZPBP2
